U2 snRNA 3'-end processing
Xenopus laevis, Gene Ontology annotations

Any process involved in forming the mature 3' end of a U2 snRNA molecule.

Identifier: GO:0034474
Synonyms: U2 snRNA 3' end processing
Parent terms: is a snRNA 3'-end processing
Aspect: biological process
Evidence codes: IEA electronic annotation

Genes annotated directly (1):
- ints1.L (integrator complex subunit 1 L homeolog): acts upstream of or within, IEA
